Organism: Homo sapiens
Source: Enrichr library DisGeNET
Set type: genes associated with a disease
Resource: https://www.disgenet.org

Genes (75):
SKI, A2ML1, GNPTG, EVC2, FBN1, GUSB, ZEB2, TBL1XR1, AGA, RRAS, LZTR1, G6PC3, SOX5, RAF1, SOS2, RAB33B, B4GALT7, HBA2, HSPG2, INPP5K, NRAS, SMS, PIEZO2, WNT7A, UPF3B,
ACTB, TGFB3, TRPV4, TRPS1, KRAS, MAN2B1, MARS2, MEGF8, MFAP5, COL5A2, RASA2, PPIB, KIF7, TNFRSF11A, THRB, FLNB, SIL1, PLOD2, RAB3GAP2, ZDHHC9, NEU1, ATP7A, EVC, TGDS, SP7,
DYM, BGN, TNNT1, HBA1, COL2A1, FBN2, TNFRSF11B, RPS6KA3, COL13A1, CHRM3, FKBP10, RIT1, ORC1, PTPN11, HRAS, BRAF, COL5A1, IHH, CBS, COL1A1, VPS33A, SLC2A10, NALCN, KAT6B, SOS1

Gene set: Congenital pectus carinatum
